# steroid dehydrogenase activity

Organism: Homo sapiens
Source: Harmonizome dataset GO Molecular Function Annotations 2015
Set type: molecular function

Catalysis of an oxidation-reduction (redox) reaction in which one substrate is a sterol derivative. (Gene Ontology, GO_0016229)

Genes (27):
AKR1B15, AKR1C1, AKR1C3, AKR1C4, DHRS9, HSD11B1, HSD11B2, HSD17B1, HSD17B10, HSD17B11, HSD17B12, HSD17B14, HSD17B2, HSD17B3, HSD17B4, HSD17B6, HSD17B7, HSD17B8, HSD3B1, HSD3B2, HSD3B7, NSDHL, RDH8, SDR42E1, SRD5A1,
SRD5A2, SRD5A3

Link: http://amigo.geneontology.org/amigo/term/GO:0016229
